# SUIT2

Organism: Homo sapiens
Source: Enrichr library ARCHS4 Cell-lines
Set type: genes most highly and specifically expressed in a cell line or tissue across uniformly processed public RNA-seq samples
Resource: http://amp.pharm.mssm.edu/archs4

Genes (2392):
AADAC, AADACP1, AASS, ABCA10, ABCA12, ABCC3, ABCC4, ABCC6P2, ABHD12B, ABHD15, ABHD17AP3, ABHD17C, ABHD6, ABR, ABTB3, ACBD5, ACBD7, ACER3, ACKR4, ACSL5, ACSM6, ACTL10, ACTL11P, ACTR2, ACTRT3,
ACVR2A, ACY3, ADAM10, ADAM17, ADAM8, ADAM9, ADAMTS15, ADAMTS9, ADAP1, ADAP2, ADCY4, ADGRE5, ADGRF1, ADGRG5, ADGRG6, ADGRL2, ADH1C, ADIRF, ADORA1, ADRA1B, ADRB2, ADRB3, AEBP2, AFAP1L1, AFAP1L2,
AGR2, AHCTF1, AHNAK, AHNAK2, AHR, AHRR, AHSA1, AK3P5, AKAP12, AKAP13, AKAP14, AKAP17BP, AKAP5, AKNAD1, AKR1B10, AKR1B10P2, AKR1E2, ALCAM, ALDH1A3, ALDH1L2, ALDH2, ALDH3A1, ALDH8A1, ALKBH8, ALOX12P2,
ALOX5, ALPK1, ALS2CL, ALX1, AMIGO2, AMOTL1, ANAPC10P1, ANGPTL1, ANGPTL3, ANGPTL5, ANK1, ANKRD11, ANKRD18A, ANKRD18B, ANKRD18CP, ANKRD18DP, ANKRD20A2P, ANKRD22, ANKRD26P4, ANKRD30BL, ANKRD30BP2, ANKRD33B, ANKRD36BP1, ANKRD60, ANKS4B,
ANLN, ANO1, ANO5, ANO6, ANXA10, ANXA3, ANXA4, ANXA8, AOX3P, AP1S3, AP2B1, APAF1, APC, API5P2, APLP2, APOBEC3B, APOBEC3D, APOL1, APOL6, APPL1, AQP5, ARAP2, AREG, ARF1P2, ARF6,
ARFGEF1, ARFGEF2, ARFGEF3, ARHGAP10, ARHGAP11A, ARHGAP12, ARHGAP18, ARHGAP23P1, ARHGAP26, ARHGAP27, ARHGAP29, ARHGAP31, ARHGAP42, ARHGAP8, ARHGDIB, ARHGEF12, ARHGEF28, ARHGEF3, ARHGEF34P, ARHGEF35, ARHGEF38, ARHGEF5, ARID4A, ARID4B, ARL13B,
ARL14, ARL2-SNX15, ARL4C, ARMC3, ARMCX1, ARRB1, ARRDC3, ARSH, ARSJ, ARSL, ASAP2, ASB14, ASPDH, ASPG, ASPH, ATF1P1, ATG12P2, ATG16L1, ATP1B1, ATP1B1P1, ATP2C2, ATP5MC1P4, ATP5MC1P6, ATP6V0CP1, ATP6V0E1P1,
ATP6V1A, ATP6V1D, ATP8A2, ATP8B1, ATRX, AVL9, B3GALNT1, B3GALNT1P1, B3GALNT2, B3GALT5, B3GNT2, B3GNT3, B3GNT5, B3GNTL1P1, B4GALNT3, B4GALT4, B4GALT5, BAIAP2L2, BANF1P3, BANF1P4, BARD1, BAZ1A, BAZ2B, BBX, BCL10,
BCL11B, BCLAF1P2, BCO1, BDP1, BEAN1, BEX5, BHLHA15, BHLHE41, BICC1, BIK, BIN1, BIRC3, BIVM-ERCC5, BLID, BLZF2P, BMAL2, BMERB1, BMP2KL, BMP4, BMP7, BMS1, BMS1P22, BNIP3P10, BNIP3P13, BNIP3P3,
BNIP3P38, BNIP3P39, BNIP3P4, BNIP3P40, BNIP3P42, BOD1L1, BOLA2P3, BORA, BPIFA4P, BPIFB9P, BRCA2, BRCC3, BRWD3, BSPRY, BTBD10, BTBD16, BTBD8, BTC, BTF3P6, BUB1B-PAK6, BZW1, BZW1P2, C1DP1, C1GALT1P3, C1orf116,
C1QTNF1, C1QTNF8, C2CD4A, C4orf33, CA12, CA15P1, CA4, CAB39, CAB39P1, CABLES1, CABYR, CACHD1, CACNA2D1, CACNG4, CACNG6, CALB2, CALHM3, CALML4, CAMK4, CANX, CAPN2, CAPN5, CAPN8, CAPRIN2, CARD10,
CARD11, CARD16, CARD17P, CARD18, CARD6, CASP1P2, CASP4, CASP8, CATSPER1, CATSPER3, CATSPERD, CAV1, CAV2, CAVIN3, CBLC, CBLN2, CBR3, CBX3P3, CBX3P5, CBX5P1, CCDC134, CCDC144BP, CCDC150P1, CCDC18, CCDC186,
CCDC33, CCDC47, CCDC68, CCDC7, CCDC83, CCDC88C, CCN1, CCNG2P1, CCNJL, CCNJP2, CCNT2P1, CCNYL1, CCRL2, CCT4P2, CD24, CD2AP, CD40, CD44, CD5L, CD9, CDC37L1, CDC42EP2, CDC42EP3, CDC42EP3P1, CDC42P4,
CDC50B, CDCA4P4, CDCP1, CDH1, CDH17, CDKL2, CDKN3, CDS1, CDSN, CDV3, CDX2, CEACAM3, CEACAM6, CEBPZ, CELA3A, CELA3B, CEMIP, CEMIP2, CENPE, CEP126, CEP128, CEP250, CEP295, CEP55, CFAP184,
CFAP45, CFAP73, CFAP91, CFDP1, CFL1P3, CFTR, CGAS, CGN, CHCHD10, CHCHD3P2, CHCHD4P5, CHD1, CHD7, CHD9, CHGA, CHIC1, CHMP1B2P, CHMP4B, CHMP4BP1, CHMP4C, CHN2, CHRNA2, CHRNA5, CHRNB1, CHRNG,
CHST11, CHST4, CHSY3, CIBAR2, CIMAP2, CIP2A, CITED4, CKAP2L, CLDN1, CLDN10, CLDN2, CLDN23, CLDN3, CLEC2B, CLIC5, CLINT1, CLIP1, CLIP2, CLMP, CLPS, CLRN3, CLSPN, CMKLR1, CNGA1, CNR1,
CNTF, CNTNAP3, CNTNAP3B, CNTNAP3P2, CNTNAP5, COBLL1, COL10A1, COL13A1, COL17A1, COLEC10, COMMD3-BMI1, COQ2, CORO2B, COTL1, COX5BP7, COX6CP1, COX6CP13, COX6CP14, COX6CP17, COX7CP1, CPEB2, CPM, CPNE8, CRACDL, CRB3,
CREB3L3, CRH, CRIP1P3, CRIPTOP5, CRLF2, CRYBB3, CRYBG3, CRYM, CRYZ, CRYZP1, CSF2, CSMD2, CST1, CST4, CST6, CT45A11P, CTAGE15, CTAGE4, CTAGE8, CTBP2P8, CTNNAL1, CTRB2, CTSZ, CTTN, CTTNBP2,
CTTNBP2NL, CUZD1, CWF19L2, CXXC4, CYB561, CYB5B, CYB5R2, CYCSP19, CYCSP24, CYP27C1, CYP2B6, CYP2C18, CYP2C9, CYP2S1, CYP3A5, CYP4A22, CYP4F11, CYP4F12, CYP51A1P1, CYSLTR2, CYTH4, CYTIP, DACT2, DAPK1, DAPP1,
DBF4, DBI, DBNDD2, DCAF6, DCBLD1, DCBLD2, DCDC2, DCDC2B, DCLK1, DCLRE1C, DDAH1, DDI2, DDIAS, DDX10, DDX10P1, DDX11L16, DDX18P1, DDX18P5, DDX27, DDX55P1, DDX6, DDX60, DDX60L, DEF6, DEFB122,
DENND2D, DENND6A, DEPDC1, DGCR5, DHRS3, DHRS9, DHX40P1, DIAPH2, DICER1, DIO3, DIP2C-AS1, DIS3, DKK3, DLEU7, DLGAP5, DMRTA1, DMRTC2, DNAAF11, DNAAF19, DNAH5, DNAJA1P4, DNAJA1P6, DNAJA4, DNAJC13, DNAJC15,
DNAJC19P5, DNAJC22, DNAJC3, DND1P1, DNM1P47, DNMBP, DOCK9, DOK4, DOK5, DOK7, DPEP1, DPP4, DPPA3, DPRXP1, DPRXP3, DPRXP4, DPY19L1, DPY19L1P2, DPY19L2P1, DPY19L2P4, DRAP1, DRC10, DRC12, DRD1, DSCAML1,
DST, DTX3L, DUSP4, DUSP5, DUTP1, DUTP2, DUTP7, DUXAP8, E2F6P1, E2F7, EBF3, ECT2, EDAR, EDEM3, EDN1, EEF1B2P7, EEF1DP3, EEF1DP7, EEF1DP8, EEPD1, EFHC2, EFNA2, EFNB2, EGFR, EGLN3P1,
EGR4, EHBP1, EHBP1L1, EHF, EHHADH, EID3, EIF1AXP2, EIF1P7, EIF2AK2, EIF2S2, EIF2S2P3, EIF3C, EIF3J, EIF3KP1, EIF4A2P2, EIF4BP6, EIF4EP2, EIF5, EIF5B, ELF3, ELFN2, ELMO2P1, ELOBP4, ELOCP18, ELOCP31,
EMB, EML4, EMP1, EN1, EN2, ENDOD1, ENDOV, ENO1P3, ENPP4, ENPP5, ENTPD7, ENTPD8, EPB41L2, EPCAM, EPDR1, EPHA10, EPHA2, EPHA3, EPHA4, EPHB2, EPHB6, EPHX4, EPN3, EPS8, EPS8L3,
EPSTI1, ERAP2, ERBIN, ERC1, ERCC6L, EREG, ERGIC2, ERICH5, ERLEC1P1, ERLN, ERO1A, ERRFI1, ERVFRD-3, ESAM, ESPNL, ESRP1, ETS1, ETV1, ETV7, EVPL, EXPH5, F2RL1, F5, F8A3, FA2H,
FABP5P7, FABP6, FADS2B, FAIM, FAM106DP, FAM107B, FAM110C, FAM111A, FAM111B, FAM133CP, FAM135A, FAM149A, FAM171B, FAM181B, FAM187A, FAM187B, FAM27B, FAM3C, FAM3C2P, FAM47E-STBD1, FAM81A, FAM86MP, FANK1, FAR2, FAT4,
FBP1, FCF1P2, FCF1P5, FCF1P7, FCGBP, FCRL1, FDPSP4, FDPSP7, FDXACB1, FER1L4, FERMT1, FFAR4, FGD4, FGD6, FGF14, FGF19, FGF3, FGFBP1, FHAD1, FHIP1A, FHL1, FHOD3, FIGN, FKBP2, FLNB,
FLRT3, FMN1, FMR1, FNDC11, FNDC3B, FNDC4, FNIP2, FOSL1, FOXA2, FOXC2, FOXJ1, FOXL1, FOXL2, FOXL2NB, FRAS1, FREM2, FRK, FRMD4A, FRMD8, FRMPD3, FRYL, FSIP1, FTH1P24, FTH1P26, FTLP8,
FUBP1, FUT2, FUT4, FUT8, FUT9, FXYD2, FXYD6-FXYD2, FYCO1, G0S2, G3BP2, GAL3ST1, GALNT14, GALNT18, GALNT4, GALNT5, GALNT7, GALNT9, GAPDHP39, GAPDHP40, GAPDHP49, GAPDHP55, GAREM1, GAS2L3, GASK1A, GATA4,
GATM, GBP1, GBP2, GBP3, GCC2, GCKR, GCNT1P3, GCNT4, GCNT7, GCOM1, GDA, GDI2P2, GEM, GFPT1, GGT1, GHSR, GIPC2, GJA1P1, GJA3, GJB1, GJB2, GJB3, GJB4, GJB5, GJB6,
GLDN, GLI2, GLIPR1L1, GLIS3, GLS2, GLYAT, GMFG, GMPSP1, GNA15, GNE, GNG11, GNG2, GNG4, GNG5P3, GNRHR2P1, GOLGA2P9, GOLGA4, GOLGA7B, GOLGA8UP, GOLM1, GOLM2, GPAT3, GPBAR1, GPC4, GPR151,
GPR18, GPR180, GPR19, GPR21, GPR22, GPR33, GPR34, GPR35, GPR37, GPR39, GPR52, GPR78, GPR87, GPRASP2, GPRC5A, GPRC5D, GPX2, GRAMD1C, GRAMD2B, GRB14, GREB1L, GRHL2, GRIA1, GRIK1, GRIN2A,
GRIN2D, GSDMD, GSPT2, GSTM3P2, GSTT2B, GTF2E1, GTF2H1, GUCA2A, GUCY1B2, GXYLT1, H1-2, H1-3, H1-4, H1-5, H2AC11, H2AC12, H2AC13, H2AC14, H2AC15, H2AC16, H2AC17, H2AC18, H2AC20, H2AC21, H2AC4,
H2AC7, H2AC8, H2AZP4, H2BC10, H2BC11, H2BC12, H2BC12L, H2BC13, H2BC14, H2BC15, H2BC17, H2BC18, H2BC21, H2BC26, H2BC3, H2BC4, H2BC5, H2BC6, H2BC7, H2BC8, H2BC9, H2BP2, H3-7, H3C1, H3C10,
H3C11, H3C12, H3C13, H3C14, H3C15, H3C2, H3C3, H3C4, H3C6, H3C7, H4C1, H4C11, H4C13, H4C14, H4C16, H4C2, H4C3, H4C4, H4C5, H4C8, HAS2, HAS3, HAUS1P1, HAVCR1, HCAR1,
HCG4, HCG4B, HCG4P5, HCRTR1, HDGFP1, HDX, HENMT1, HEPHL1, HERC2P10, HERC2P7, HFE, HIF1AP1, HIGD1AP14, HIGD1AP16, HIGD1AP17, HIGD1AP8, HIGD1AP9, HIPK2, HIPK3, HIVEP3, HJURP, HK3, HKDC1, HLA-DMB, HLA-DPB2,
HLA-K, HLA-V, HLA-Z, HMGA1P8, HMGA2, HMGB1P14, HMGB1P21, HMGB1P23, HMGB1P3, HMGB1P47, HMGB2P1, HMGB3P14, HMGB3P2, HMGB4, HMGCS2, HMGN1P10, HMGN1P12, HMGN1P15, HMGN1P17, HMGN1P3, HMGN1P30, HMGN1P8, HMGN2P16, HMGN2P38, HMMR,
HNF1A, HNF1B, HNF4A, HNF4G, HNMT, HNRNPA1P33, HNRNPA1P68, HNRNPA2B1, HNRNPCP1, HNRNPFP1, HNRNPR, HNRNPRP1, HNRNPU, HOOK1, HOXA1, HOXA13, HOXA2, HOXB6, HOXB7, HPCAL1, HPGD, HPSE, HRCT1, HS3ST1, HS3ST2,
HS3ST5, HSBP1P1, HSD17B12, HSD17B2, HSH2D, HSP90AA1, HSP90AB4P, HSP90B1, HSPA12A, HSPA5, HSPA8, HSPA8P3, HSPA8P4, HSPE1P10, HSPE1P13, HSPE1P21, HSPE1P25, HSPE1P26, HSPE1P28, HTR1D, HTR1DP1, HTR5BP, HTRA1, HYCC2, HYLS1,
ICAM2, IFI27L2, IFI44, IFIH1, IFIT1P1, IFIT2, IFIT3, IFITM10, IFITM9P, IFNA1, IFNA20P, IFNE, IFNW1, IFNWP19, IFNWP2, IGF2, IGF2BP3, IGFBP1, IGFBP3, IGFBP6, IGFBP7, IGKV1OR-2, IGKV1OR2-108, IGSF3, IGSF5,
IGSF9B, IKBKGP1, IL15RA, IL17RD, IL18, IL1RAPL1, IL20RA, IL22RA1, IL31RA, IL4R, IL6ST, IL7, ILF2P1, IMMP1LP1, IMMP1LP3, INAVA, INPP1, INPP4B, INSL3, INSYN2A, INSYN2B, INTS4P1, IPMK, IQCF3, IQGAP1,
IRAK2, IRS1, IRS2, ISCA1P4, ISL1, ISM1, ITGA2, ITGA3, ITGA6, ITGB1, ITGB4, ITGB5, ITGB6, ITGB8, ITGBL1, ITPK1, ITPKB, ITPRID2, ITPRIPL1, ITPRIPL2, JTBP1, KBTBD11, KBTBD11-OT1, KCNAB1, KCNIP1,
KCNJ15, KCNK1, KCNK10, KCNK2, KCNK5, KCNK6, KCNMB4, KCNN4, KCNQ1, KCNQ3, KCNS1, KCNS2, KCTD14, KCTD3, KCTD9P4, KIAA0040, KIAA0319, KIAA1549L, KIF11, KIF12, KIF13B, KIF18A, KIF23, KIF3B, KIF5B,
KIRREL1, KITLG, KLF3, KLF3P1, KLF4P1, KLF5, KLF6, KLF7P1, KLHDC7A, KLHL29, KLHL3, KLHL30, KLHL4, KLHL5, KPNA7, KRABD1, KRCC1, KRT17P4, KRT18, KRT18P15, KRT18P31, KRT18P68, KRT19, KRT7, KRT8,
KRT80, KRT8P3, KRT8P46, KRT8P8, KRTAP4-1, KTN1, LACC1, LAD1, LAMA3, LAMA4, LAMB3, LAMC2, LARGE1, LARP4P, LAT2, LBR, LCA5, LCN1P1, LCN2, LCOR, LDHA, LDHAL6B, LDHAL6EP, LDHAL6FP, LDLR,
LGALS2, LGALS3, LGALS4, LGR4, LGR6, LHX1, LIF, LIMA1, LIMCH1, LIMK1, LIN28AP1, LIN54, LIPG, LIPH, LIPM, LLPHP2, LMO3, LMO7, LONRF2, LOXL4, LPAR1, LPGAT1, LRATD2, LRCH1, LRP1B,
LRRC37A15P, LRRC37A4P, LRRC72, LRRFIP1, LRTM3, LSAMP, LSM3P4, LTO1P1, LURAP1L, LUZP6, LY6D, LY75, LY75-CD302, LYARP1, LYPD1, M6PR, MAB21L2, MACC1, MACF1, MAGI3, MAGOH3P, MAK16, MAL2, MALL, MAML2,
MAN1A2, MAN2A1, MAOB, MAP10, MAP1LC3P, MAP3K1, MAP3K5, MAP7, MAP9, MAPK10, MAPK6P3, MARK2P4, MARK2P8, MARK2P9, MARK3P3, MBP, MC5R, MCMDC2, MCOLN2, MCTP1, MDFI, MDFIC, ME3, MEAK7, MECOM,
MEGF6, MEIS1, MEMO1P4, MERTK, MESD, MET, METTL1, METTL15P1, METTL21AP1, METTL21C, METTL27, MFSD1P1, MFSD6, MGLL, MGMT, MICOS10P4, MID2, MINDY2, MIS18BP1, MISP, MIX23P3, MKI67, MKRN2OS, MKRN5P, MLKL,
MLLT3, MLPH, MMP1, MMP28, MMP7, MNS1, MNX1, MOK, MORC4, MORF4L2P1, MOXD1, MPRIP, MPZL2, MPZL3, MROH3P, MRPL53P1, MRPS10P1, MRPS33P2, MS4A8, MSANTD3, MSLN, MSLNL, MSMP, MST1R, MSX2,
MTAP, MTATP6P26, MTATP6P27, MTATP6P29, MTCO1P28, MTCO1P39, MTCO1P8, MTCO2P27, MTCO2P29, MTCO3P15, MTCO3P29, MTCO3P43, MTCYBP28, MTCYBP3, MTHFD1P1, MTMR11, MTMR2, MTMR8, MTND1P14, MTND1P32, MTND1P34, MTND1P36, MTND1P6, MTND1P8, MTND1P9,
MTND2P2, MTND2P26, MTND2P32, MTND2P40, MTND3P10, MTND3P2, MTND3P23, MTND3P25, MTND3P4, MTND4LP14, MTND4P10, MTND4P15, MTND4P23, MTND4P26, MTND4P34, MTND5P14, MTND5P15, MTND5P19, MTND5P2, MTND5P20, MTND5P24, MTND5P27, MTND5P28, MTND6P18, MTND6P24,
MTR, MTRNR2L11, MUC13, MVP, MX2, MXRA5, MXRA5Y, MYBL1, MYEOV, MYH15, MYH16, MYH7, MYLK2, MYO1E, MYO9A, MYOF, MYOT, MYRFL, MYZAP, MZT1P1, NANOGP5, NARS1P2, NAV3, NCAPD2P1, NCAPGP1,
NCAPGP2, NCEH1, NCF2, NCKAP5, NCMAP, NDP, NDUFA3P1, NDUFA3P2, NDUFA8P1, NDUFA9P1, NDUFAF2, NDUFB4P11, NDUFB5P1, NDUFB5P2, NDUFC2-KCTD14, NECTIN3, NEK11, NEK6, NEMP2, NET1, NETO2, NEURL3, NF2, NFE2L3, NGEF,
NHERF2, NHERF4, NHS, NIBAN1, NID1, NIN, NIPAL1, NIPAL4, NKAIN2, NKX6-1, NLGN1, NLRP3P1, NMBR, NMI, NMNAT2, NMT2, NMUR2, NNAT, NOS1AP, NOSTRIN, NPAS2, NPAT, NPM1, NPM1P26, NPM1P31,
NPNT, NPSR1, NR1H4, NR2E1, NR2E3, NR2F2, NR5A2, NRADDP, NRIP1, NRP1, NRSN1, NSFP1, NSRP1, NSRP1P1, NSUN7, NT5C3A, NT5E, NUCLEOLIN, NUDT11, NUFIP2, NUP210L, NUP35, NUP50, NYNRIN, OACYLP,
OAS1, OAS2, OASL, OBSCN, OCIAD2, OCLN, OGN, OLA1, OLA1P1, OLFM4, OMP, ONECUT2, ONECUT3, OOSP1P2, OR10A4, OR10A5, OR10AD1, OR10AE3P, OR2A1, OR2A13P, OR2A3P, OR2A7, OR2AG1, OR2AO1P, OR2C3,
OR2D2, OR2D3, OR4C6, OR52W1, OR56B4, OR6L2P, OR7E115P, OR7E117P, OR7E128P, OR7E13P, OR7E26P, OR7E2P, OR7E31P, OR7E4P, OR7E59P, OR7E91P, OR7M1P, OR8R1P, OSBPL5, OSGIN2, OSTCP1, OSTF1, OTUB2, OTUD4, OVOL1,
OVOL2, P2RY2, PABPC1P1, PACRG, PADI1, PADI2, PADI3, PAFAH1B2, PAK1, PAK6, PALD1, PALM2AKAP2, PALS1, PAPSS2, PAQR5, PAQR9, PARD3, PARD6B, PARP10, PARP14, PARP8, PARP9, PATE1, PATE3, PATJ,
PAX6, PAX8, PBOV1, PBRM1, PCCA, PCDH1, PCDH7, PCDHAC1, PCDHAC2, PCDHGA10, PCDHGB9P, PCMTD1P3, PCNPP1, PCNPP3, PCP4, PCSK5, PCSK9, PDC, PDCL3P6, PDE9A, PDGFC, PDHA1P1, PDIA3, PDIA3P1, PDLIM1P1,
PDSS1P1, PDX1, PDZD8, PDZD9, PDZK1, PEBP1P1, PECR, PES1P2, PFKFB3, PGAM1P7, PGGT1B, PHACTR2, PHACTR2P1, PHACTR3, PHB1P19, PHB1P2, PHETA1, PHETA2, PHKA1P1, PHLDA1, PICALM, PIGFP2, PIK3AP1, PIWIL1, PIWIL4,
PJA1, PKDCC, PKHD1, PKIB, PKM, PKP2, PLA2R1, PLAAT3, PLAAT4, PLAC8, PLAC9, PLAU, PLBD1, PLCG2, PLCH1, PLCL2, PLEK2, PLEKHA1, PLEKHA6, PLEKHG6, PLN, PLPP2, PLS1, PLSCR2, PMEPA1,
PNMA2, POF1B, POFUT3, POGLUT2P1, POGLUT3, POLD3, POLHP1, PON3, POU5F1, POU5F1P4, PP2D1, PPARG, PPEF2, PPFIBP2, PPIAP19, PPIAP22, PPIAP30, PPL, PPM1B, PPP1R12A, PPP1R13B, PPP1R14C, PPP1R1B, PPP1R1C, PPP1R36,
PPP2R1B, PPP2R2B, PPP2R2C, PPP4R3A, PPP6R3, PRB2, PRB4, PRDM8, PRDX2P3, PRELID2, PRH2, PRICKLE1, PRICKLE2, PRKAA2, PRKACB, PRKAG2, PRKAG3, PRKAR2A, PRKCE, PRKCG, PRKCQ, PRKG2, PROCR, PRODH, PROM1,
PRR15, PRR23A, PRR29, PRR5-ARHGAP8, PRRG2, PRSS1, PRSS12, PRSS22, PRSS23, PRSS3, PRSS33, PRSS48, PRSS51, PRTFDC1, PSD3, PSEN1, PSIP1, PSMA2P1, PSMB8, PSMB9, PSMC1P9, PSMD10P1, PSORS1C1, PSORS1C2, PTBP3,
PTCH2, PTGES, PTGES3, PTGES3P1, PTGES3P2, PTGS1, PTH1R, PTK6, PTMAP2, PTP4A1P6, PTPN13, PTPN3, PTPN4, PTPRE, PTPRJ, PTTG1P1, PUM3, PYROXD1, PYROXD2, QRSL1P3, R3HDML, RAB15, RAB19, RAB20, RAB22A,
RAB25, RAB34, RAB37, RAB38, RAB41, RAB43P1, RAB5CP1, RAC1P7, RALB, RALGPS2, RAMACL, RAMP1, RANBP2, RANP3, RAP1AP, RAP1B, RAP1GAP, RAPGEF3, RAPGEF5, RASA3, RASAL2, RASD2, RASEF, RASGRF2, RASSF10,
RASSF6, RBAK-RBAKDN, RBBP8NL, RBM17P1, RBM17P2, RBM17P3, RBM22P5, RBM24, RBM44, RBM47, RBMS2, RBMX2P1, RBMX2P3, RDX, REEP3, REG4, RELL1, REPS2, RFFL, RGL3, RGPD6, RGS17, RGS2, RGS4, RGSL1,
RHBDL2, RHEBP3, RHOD, RIBC2, RIGI, RIMBP2, RIMBP3, RIMBP3B, RIMBP3C, RIMKLBP1, RIN1, RIN2, RIPK3, RIPK4, RIPPLY2, RMDN2, RNF113B, RNF128, RNF133, RNF148, RNF2P1, RNY4P13, ROCK1, ROCK2, ROPN1,
ROR1, RP9P, RPAP3, RPE65, RPEP4, RPL10AP1, RPL12P20, RPL13P12, RPL13P4, RPL17P40, RPL17P43, RPL18AP2, RPL21P65, RPL23AP11, RPL23AP40, RPL23AP50, RPL23AP67, RPL23AP70, RPL23AP72, RPL23AP81, RPL23AP86, RPL23P4, RPL29P30, RPL31P20, RPL31P47,
RPL31P52, RPL31P58, RPL34P21, RPL35P6, RPL36AL, RPL36AP15, RPL36AP26, RPL39P26, RPL39P36, RPL39P6, RPL3P4, RPL5P13, RPL6P12, RPL7AP2, RPL7L1P10, RPL7L1P12, RPL7L1P8, RPL7P14, RPL7P39, RPL9, RPL9P30, RPS12P18, RPS12P20, RPS12P26, RPS15AP16,
RPS15AP3, RPS16P5, RPS20P15, RPS20P31, RPS20P35, RPS23P10, RPS23P5, RPS24P12, RPS26P21, RPS27AP3, RPS27P29, RPS29P22, RPS3, RPS3AP23, RPS3AP46, RPS3AP54, RPS3P1, RPS3P2, RPS6KA2, RPS6KA5, RPSAP52, RPSAP70, RPSAP71, RRH, RRM2P2,
RRM2P3, RSF1, RSL24D1P1, RSPH1, RTP4, RXFP4, RYR2, S100A10, S100A6, S1PR5, SACK1B, SAMD12, SAMD5, SAMD9, SAMM50P1, SATB1, SCAND3P1, SCARA5, SCEL, SCN4A, SCNN1A, SCOCP1, SCUBE1, SDCBP, SDCBPP1,
SDCCAG8, SDK1, SDR16C5, SDR42E1, SEBOX, SEC16B, SELE, SELL, SELP, SEMA3A, SEMA3C, SEMA3E, SEMA4B, SEPTIN10P1, SEPTIN14P12, SEPTIN14P2, SEPTIN2, SERBP1P5, SERBP1P6, SERINC3, SERINC5, SERPINB5, SERPINB9, SERPINE2, SERPINH1,
SERTAD4, SETP12, SETP14, SETX, SFMBT1, SFRP4, SFRP5, SFTA2, SGK2, SGK3, SGMS2, SGO2, SGPP2, SH2B3, SH2D4A, SH3GLB1, SH3RF1, SH3RF2, SHANK2, SHB, SHCBP1, SHH, SHISA2, SHOC2, SHROOM3,
SIGLEC16, SIGLEC9, SKINT1L, SLAIN1, SLAMF6P1, SLC10A1, SLC10A2, SLC14A1, SLC15A1, SLC15A3, SLC16A11, SLC16A5, SLC18A1, SLC18B1, SLC1A1, SLC20A1, SLC22A13, SLC22A3, SLC24A5, SLC25A14P1, SLC25A2, SLC25A24, SLC25A52, SLC2A10, SLC2A13,
SLC2A2, SLC2A3P4, SLC30A7, SLC34A1, SLC35D2, SLC35D3, SLC35F2, SLC35F3, SLC35F4, SLC35F5, SLC37A1, SLC38A11, SLC38A4, SLC3A1, SLC41A2, SLC44A3, SLC45A1, SLC49A4, SLC4A7, SLC52A3, SLC67A1-AS, SLC67A2, SLC68A2P, SLC6A20, SLCO1B1,
SLCO1B3, SLCO1B7, SLCO1C1, SLCO3A1, SLCO4A1, SLFN11, SLFN12, SLFN13, SLFN5, SLK, SLMAP, SMAD3, SMAD6, SMAGP, SMARCA1, SMARCA5, SMARCE1P1, SMC4, SMCO2, SMIM18, SMIM2, SMIM22, SMPDL3A, SMPDL3B, SMURF2,
SMURF2P1, SNAP23P1, SNRK, SNRPD1, SNRPD3, SNRPFP4, SNRPGP10, SNRPGP12, SNRPGP18, SNRPGP5, SNTB1, SNURF, SNX18P7, SNX25P1, SNX29P1, SNX32, SNX7, SOCS6, SORL1, SOWAHA, SOWAHB, SOWAHC, SOX7, SP140L, SPAAR,
SPAG1, SPATA12, SPATA20P1, SPATS2L, SPDL1, SPDYE19P, SPDYE22P, SPINT1, SPINT2, SPNS2, SPNS3, SPP1, SPRED1, SPRY1, SPRY3, SPTBN1, SPTBN2, SPTLC1, SPTLC1P1, SQOR, SRD5A3P1, SRFBP1, SRGAP2D, SRMP2, SRMS,
SRP68P2, SRPX2, SS18, SSTR5, SSX7, SSXP10, ST13P11, ST14, ST3GAL5, ST6GALNAC1, ST8SIA3, STAC, STAMBPL1, STAP2, STEAP1, STEAP2, STK17B, STK24, STK3, STK31, STK4, STMN3, STN1, STOX1, STT3A,
STX19, STYK1, SUB1P4, SUCO, SUGT1P2, SULF2, SULT1C3, SUMO4, SVIL, SVIL2P, SYCE1L, SYNE2, SYNJ2, SYNRG, SYT13, SYTL5, TACSTD2, TAF9BP1, TAOK1, TAOK3, TAPBPL, TAS1R3, TAS2R10, TAS2R12P, TAS2R13,
TAS2R19, TAS2R30, TAS2R31, TAS2R42, TAS2R46, TAS2R50, TAS2R63P, TAS2R64P, TAS2R9, TASOR, TBC1D29P, TBC1D30, TBC1D8, TBL1XR1, TBX15, TBX18, TBXAS1, TCEA1P2, TCEAL3, TCEAL4, TCF21, TCHH, TCN1, TCN2, TEC,
TERF1P5, TESC, TEX101, TEX12, TFAP2E, TFCP2L1, TGFA, TGFB2, TGFBR2, TGFBR3, TGM2, THAP12, THAP12P1, THAP12P7, THBS2, THRB, THSD1, THSD4, THSD7A, TIAM1, TIMD4, TIMP4, TINAG, TINAGL1, TIPARP,
TJP1, TJP2, TJP3, TLR1, TLR3, TLR4, TLR6, TM4SF1, TM4SF18, TM4SF4, TM9SF3, TMA16P2, TMC5, TMC7, TMCC3, TMED5, TMEM123, TMEM125, TMEM135, TMEM139, TMEM14EP, TMEM156, TMEM169, TMEM17, TMEM176A,
TMEM176B, TMEM191B, TMEM229B, TMEM245, TMEM37, TMEM45B, TMEM51, TMEM61, TMEM62, TMEM87A, TMEM87B, TMEM92, TMEM95, TMIE, TMPO, TMPOP1, TMPOP2, TMSB4XP1, TMSB4XP6, TMSB4XP8, TMT1B, TMTC2, TNFAIP2, TNFRSF10A, TNFRSF11A,
TNFRSF11B, TNFRSF12A, TNFRSF14, TNFRSF1B, TNFRSF21, TNFRSF6B, TNFRSF8, TNFSF10, TNFSF15, TNIK, TNP2, TNPO1P1, TNRC6A, TNS3, TNS4, TOMM20P1, TOP1, TOP1P1, TOPORS, TOX2, TOX3, TPM2, TPM3P7, TPRG1, TPRKBP2,
TPT1P10, TPX2, TRABD2A, TRAPPC6B, TRBC2, TRBJ2-2P, TRBV29-1, TRBV29OR9-2, TRBV30, TRBV6-9, TRERF1, TRHDE, TRIM15, TRIM2, TRIM21, TRIM60P14, TRIM60P18, TRIM7, TRIM80P, TRIP11, TRL-AAG2-3, TRPC6P1, TRPC7, TRPM2, TRPV2,
TRPV4, TSNAX-DISC1, TSPAN1, TSPAN15, TSPAN18, TSPAN2, TSPAN8, TSTD1, TTC22, TTC36, TTC39B, TTLL10, TUBA8, TUBB4B, TUBB8, TUBB8P1, TUBBP5, TUBBP8, TWF1, TWF1P1, TXK, TXNRD1, UACA, UBA6, UBASH3B,
UBE2CP3, UBE2D3P3, UBE2V2P3, UBE2V2P4, UBL5P4, UEVLD, UGCG, UGT1A1, UGT1A10, UGT1A13P, UGT1A4, UGT1A5, UGT1A6, UGT1A8, UGT1A9, UGT8, UHMK1, ULBP1, ULBP3, UNC13A, UNC13C, UNC5A, UNC5CL, UNC93B1, UPF2,
UPF3AP1, UPF3AP3, UPK1B, UPP1, USH1C, USH2A, USP17L11, USP17L18, USP44, UTRN, VAMP5, VAV1, VCAN, VCL, VCPIP1, VDAC1, VDAC1P2, VENTXP6, VEZT, VGLL1, VGLL3, VHLL, VIPR1, VN1R2, VN2R10P,
VNN1, VNN2, VPS26AP1, VPS29, VSIG1, VSIG10, VSIR, VSTM2L, VSTM5, WAPL, WASF1P1, WASHC4, WDR38, WDR43, WFDC1, WLS, WNT10A, WNT16, WNT7A, WNT7B, WSCD1, WTAPP1, WWC1, XPA, YAP1,
YBX1P1, YBX1P7, YBX1P8, YES1, YRDCP1, YRDCP2, YWHAB, YWHABP1, YWHAEP7, YWHAZP2, ZBTB1, ZBTB44, ZBTB45P2, ZC2HC1B, ZC3H12C, ZDHHC20, ZDHHC4P1, ZFAND4, ZFP91-CNTF, ZFP92, ZFYVE16, ZFYVE28, ZIC5, ZMYM1, ZNF107,
ZNF137P, ZNF141, ZNF148, ZNF165, ZNF209P, ZNF214, ZNF267, ZNF354B, ZNF355P, ZNF367, ZNF415P1, ZNF439, ZNF462, ZNF469, ZNF484, ZNF488, ZNF502, ZNF532, ZNF587P1, ZNF597, ZNF608, ZNF630, ZNF658, ZNF658B, ZNF663P,
ZNF670-ZNF695, ZNF678, ZNF680, ZNF681, ZNF69, ZNF695, ZNF702P, ZNF705EP, ZNF723, ZNF724, ZNF763, ZNF860, ZNF878, ZNF91, ZNFX1, ZNG1F, ZPLD1
